Multiple Organ Failure
Mus musculus, Rat Genome Database disease ontology annotations

A progressive condition usually characterized by combined failure of several organs such as the lungs, liver, kidney, along with some clotting mechanisms, usually postinjury or postoperative.

Identifier: DOID:9002906
Synonyms: MODS; MOFS; Multiple Organ Dysfunction Syndrome; Multiple Organ Failures; multiple organ failure syndrome
Parent terms: is a Shock
Evidence codes: IAGP association of genotype and phenotype; IDA direct assay; IEP expression pattern; ISO sequence orthology

Genes annotated directly (28):
- Alox5 (arachidonate 5-lipoxygenase): ISO from CTD PMID:15241586
- C5ar1 (complement component 5a receptor 1): ISO PMID:14718840
- Ccl11 (C-C motif chemokine ligand 11): IDA PMID:16251415
- Ccl2 (C-C motif chemokine ligand 2): ISO PMID:15793719
- Cpb2 (carboxypeptidase B2): ISO PMID:19325462
- Cysltr1 (cysteinyl leukotriene receptor 1): ISO PMID:17499745
- Gc (vitamin D binding protein): disease progression, ISO PMID:12545009
- Hmgb1 (high mobility group box 1): ISO from CTD PMID:19265175
- Icam1 (intercellular adhesion molecule 1): IEP PMID:19819333; ISO PMID:20646933
- Il10 (interleukin 10): ISO from CTD PMID:10479408
- Il1b (interleukin 1 beta): IDA PMID:21323892; ISO PMID:21392091
- Il1rn (interleukin 1 receptor antagonist): ISO PMID:10670873; ISO PMID:19241361
- Lbp (lipopolysaccharide binding protein): ISO from CTD PMID:22167001
- Mapk1 (mitogen-activated protein kinase 1): ISO PMID:22392145
- Mmp13 (matrix metallopeptidase 13): IEP PMID:15259001
- Mmp1a (matrix metallopeptidase 1a (interstitial collagenase)): IEP PMID:15259001
- Mmp2 (matrix metallopeptidase 2): IEP PMID:15259001
- Mmp9 (matrix metallopeptidase 9): IEP PMID:15259001; ISO from CTD PMID:15259001; ISO PMID:21964536
- Plat (plasminogen activator, tissue): ISO PMID:16977483
- Ppara (peroxisome proliferator activated receptor alpha): severity, IAGP PMID:17047518
- Ptafr (platelet-activating factor receptor): treatment, ISO PMID:9750012
- Serpinc1 (serine (or cysteine) peptidase inhibitor, clade C (antithrombin), member 1): disease progression, ISO PMID:9630308
- Serpine1 (serine (or cysteine) peptidase inhibitor, clade E, member 1): treatment, ISO PMID:16977483
- Sst (somatostatin): ISO from CTD PMID:15834315
- Tfam (transcription factor A, mitochondrial): ISO PMID:18997871
- Thbd (thrombomodulin): treatment, ISO PMID:8665042
- Tnf (tumor necrosis factor): ISO from CTD PMID:10890648
- Xdh (xanthine dehydrogenase): ISO from CTD PMID:26968635
